Polycistic Kidney Disease
Homo sapiens, Harmonizome dataset DisGeNET Gene-Disease Associations

Link: https://www.disgenet.org/browser/0/1/0/C0887850
Set type: disease
Association: gene-disease associations curated from genetic association studies
Measurement: genetic association by data aggregation from genome-wide association and other genetic association studies

Genes (268):
AAAS, ABCC6, ABCC8, ACE, ACP5, ACTB, ADAM10, ADCY6, ADD1, AGER, AGT, AGTR1, AKT1, ALB, ALG9, ANGPT2, ANKS6, ANO1, APOE, APRT, AQP11, AQP2, AQP3, AREG, ARG1,
ASS1, ATF2, ATP7B, ATR, AVP, AVPR2, B2M, BICC1, BRD2, BRD4, CALD1, CBX4, CCL2, CCN2, CD200, CD274, CD59, CDH8, CDHR5, CDK1, CDK2, CDK4, CDKN1C, CFB, CFH,
CFHR1, CFTR, CLDN1, CLDN7, COL14A1, COQ8B, CREB1, CSF1, CST3, CTNNB1, CTRL, CTSL, CUX1, CXCL10, CXCL12, CXCL9, CXCR2, DCN, DDR1, DKK3, DNAJB11, DNER, DUOX1, DUOX2, DYNC2H1,
ECE1, EDN1, EDNRA, EDNRB, EGF, EGFR, EPHB2, EPO, ERAL1, ERBB2, ERBB4, ESR1, ETFA, EXO1, EXOC4, EXOC5, FABP1, FBN1, FGF23, FGF7, FGFR2, FOS, FOSB, FSD1, FSD1L,
FSHR, GANAB, GH1, GLIS2, GLS, GNA12, GOT2, GPT, HAGH, HAVCR1, HBA1, HBA2, HDAC5, HDAC6, HIF1A, HLA-A, HMOX1, HNF1B, HP, HSP90AA1, ID2, IFT88, IGF1, IL13, IL18,
IL1B, IL6, ILK, ITGA6, ITGA8, ITGB4, JADE1, JAK2, JUN, JUNB, JUND, KIF3A, KL, KLF12, KRT17, KRT6B, LAMA5, LAMC2, LCN2, LGALS3, LIN7C, LOX, LRP2, MAPK1, MAPK15,
MET, MFAP1, MFN2, MIF, MMP1, MT-CO2, MTOR, MUC1, MYC, MYRF, NCOR2, NFE2L2, NHERF1, NOS3, NPHS2, NTN3, OCLN, OFD1, OXSR1, P2RX7, PAK4, PATJ, PAX2, PCNA, PCSK2,
PDE1A, PDE1B, PGD, PGP, PIGR, PIK3CA, PIK3CB, PIK3CD, PIK3CG, PKD1, PKD2, PKD2L1, PKHD1, PLG, PODXL, POSTN, PPARA, PPARG, PPARGC1A, PPP1R2C, PRKAA1, PRKAA2, PRKAB1, PRKCA, PRKCB,
PRKCSH, PRKD1, PRKX, PROM1, PRRT2, PTCH1, PTGER2, PTGS2, PTH, PTPRF, RAPGEF5, REN, RGS7, RPL3L, RUNX1, SCRIB, SEC63, SEMA7A, SERPINE1, SFRP4, SKI, SLC12A2, SLC16A9, SLC17A1, SLC2A9,
SLC9B2, SMAD2, SMUG1, SMYD2, SOAT1, SOCS3, SOST, SPAG11A, SPAG11B, SPARC, SST, SSTR5, STAT1, STAT3, STAT5A, STAT5B, STAT6, STATH, STIM1, TAFAZZIN, TBPL1, TGFA, TGFB1, TGFB2, TIMP1,
TNC, TNF, TP53, TRPC6, TRPV4, TSC1, TSC2, TYRP1, UBD, UCP2, UMOD, USP14, VDR, VEGFA, VPS51, WASF1, WWTR1, YAP1
